glycogen storage disease
Rattus norvegicus, Alliance of Genome Resources disease annotations

A glycogen metabolism disorder that has material basis in enzymes deficiencies necessary in the processing of glycogen synthesis or breakdown within muscles, liver, and other cell types.

Identifier: DOID:2747
Synonyms: glycogenoses; glycogenosis; glycogen storage diseases
Parent terms: is a glycogen metabolism disorder
Child terms with annotated genes: Danon disease (1); glycogen storage disease XV (1); glycogen storage disease IX (4); liver glycogen storage disease (1); muscle glycogen storage disease (1); glycogen storage disease X (1); glycogen storage disease XI (2); glycogen storage disease XII (1); glycogen storage disease XIII (1); congenital disorder of glycosylation It (2); glycogen storage disease I (2); lethal congenital glycogen storage disease of heart (3); glycogen storage disease VII (2); glycogen storage disease V (2); glycogen storage disease III (1); glycogen storage disease IV (1); glycogen storage disease II (1); glycogen storage disease VI (1)
Evidence codes: IAGP association of genotype and phenotype; IEA electronic annotation

Associated genes (14):
- Gyg1 (glycogenin 1): implicated via orthology, IEA based on GYG1 (Hsa)
- Gys2 (glycogen synthase 2): implicated via orthology, IEA based on GYS2 (Hsa)
- Pfkl (phosphofructokinase, liver type): implicated via orthology, IEA based on PFK1 (Sce), PFK2 (Sce)
- Pfkm (phosphofructokinase, muscle): implicated via orthology, IEA based on PFK1 (Sce), PFK2 (Sce)
- Pfkp (phosphofructokinase, platelet): implicated via orthology, IEA based on PFK1 (Sce)
- Phka1 (phosphorylase kinase regulatory subunit alpha 1): implicated via orthology, IEA based on PHKA1 (Hsa)
- Phka2 (phosphorylase kinase regulatory subunit alpha 2): implicated via orthology, IEA based on PHKA2 (Hsa)
- Phkg2 (phosphorylase kinase catalytic subunit gamma 2): implicated via orthology, IEA based on PHKG2 (Hsa) | implicated, IAGP PMID:8896567
- Prkag2 (protein kinase AMP-activated non-catalytic subunit gamma 2): implicated via orthology, IEA based on PRKAG2 (Hsa)
- Pygb (glycogen phosphorylase B): implicated via orthology, IEA based on pygl-1 (Cel)
- Pygl (glycogen phosphorylase L): implicated via orthology, IEA based on PYGL (Hsa), pygl-1 (Cel)
- Pygm (glycogen phosphorylase, muscle associated): implicated via orthology, IEA based on pygl-1 (Cel)
- Rbck1 (RANBP2-type and C3HC4-type zinc finger containing 1): implicated via orthology, IEA based on RBCK1 (Hsa)
- Slc2a2 (solute carrier family 2 member 2): implicated via orthology, IEA based on SLC2A2 (Hsa)

Further genes annotated to more specific terms (18):
Hif1a, Gys1, G6pc1, Aldoa, Ldha, Agl, Slc37a4, Gaa, Pgam2, Ldha-ps17, Pgm1, Eno3, Prkag1, Phkb, Pgm5, Gbe1, Prkag3, Lamp2
